# Glycogen storage disease type 0

Organism: Homo sapiens
Source: Enrichr library Rare Diseases AutoRIF Gene Lists
Set type: genes associated with a disease
Resource: https://amp.pharm.mssm.edu/geneshot/

Genes (120):
- ACE (angiotensin I converting enzyme)
- ACTN3 (actinin alpha 3)
- ADA (adenosine deaminase)
- ADIPOQ (adiponectin, C1Q and collagen domain containing)
- ADRB2 (adrenoceptor beta 2)
- AFM (afamin)
- AFP (alpha fetoprotein)
- AGL (amylo-alpha-1,6-glucosidase and 4-alpha-glucanotransferase)
- AKT1 (AKT serine/threonine kinase 1)
- AMPD1 (adenosine monophosphate deaminase 1)
- ANG (angiogenin)
- APOB (apolipoprotein B)
- APOC2 (apolipoprotein C2)
- APOD (apolipoprotein D)
- APOE (apolipoprotein E)
- ATP2A1 (ATPase sarcoplasmic/endoplasmic reticulum Ca2+ transporting 1)
- BPI (bactericidal permeability increasing protein)
- CA2 (carbonic anhydrase 2)
- CAD (carbamoyl-phosphate synthetase 2, aspartate transcarbamylase, and dihydroorotase)
- CARM1 (coactivator associated arginine methyltransferase 1)
- CD36 (CD36 molecule (CD36 blood group))
- CDA (cytidine deaminase)
- CEACAM5 (CEA cell adhesion molecule 5)
- CEL (carboxyl ester lipase)
- CIC (capicua transcriptional repressor)
- COIL (coilin)
- CTNNB1 (catenin beta 1)
- CTRL (chymotrypsin like)
- DBP (D-box binding PAR bZIP transcription factor)
- ELANE (elastase, neutrophil expressed)
- FEV (FEV transcription factor, ETS family member)
- FGF21 (fibroblast growth factor 21)
- FGG (fibrinogen gamma chain)
- FH (fumarate hydratase)
- FOS (Fos proto-oncogene, AP-1 transcription factor subunit)
- FRY (FRY microtubule binding protein)
- G6PC1 (glucose-6-phosphatase catalytic subunit 1)
- G6PD (glucose-6-phosphate dehydrogenase)
- GAA (alpha glucosidase)
- GALC (galactosylceramidase)
- GBA1 (glucosylceramidase beta 1)
- GBE1 (1,4-alpha-glucan branching enzyme 1)
- GCLC (glutamate-cysteine ligase catalytic subunit)
- GCLM (glutamate-cysteine ligase modifier subunit)
- GLA (galactosidase alpha)
- GNAS (GNAS complex locus)
- GPT (glutamic--pyruvic transaminase)
- GRP (gastrin releasing peptide)
- GYS1 (glycogen synthase 1)
- GYS2 (glycogen synthase 2)
- HBD (hemoglobin subunit delta)
- HEBP1 (heme binding protein 1)
- HEXA (hexosaminidase subunit alpha)
- HMOX1 (heme oxygenase 1)
- HNF1A (HNF1 homeobox A)
- HP (haptoglobin)
- IARS1 (isoleucyl-tRNA synthetase 1)
- IDUA (alpha-L-iduronidase)
- IGF1 (insulin like growth factor 1)
- IGF2 (insulin like growth factor 2)
- IGF2R (insulin like growth factor 2 receptor)
- IL6ST (interleukin 6 cytokine family signal transducer)
- INSC (INSC spindle orientation adaptor protein)
- KCNJ2 (potassium inwardly rectifying channel subfamily J member 2)
- KEAP1 (kelch like ECH associated protein 1)
- KIT (KIT proto-oncogene, receptor tyrosine kinase)
- LAMP2 (lysosome associated membrane protein 2)
- LATS1 (large tumor suppressor kinase 1)
- LIF (LIF interleukin 6 family cytokine)
- LPL (lipoprotein lipase)
- M6PR (mannose-6-phosphate receptor, cation dependent)
- MARCO (macrophage receptor with collagenous structure)
- MGA (MAX dimerization protein MGA)
- MIP (major intrinsic protein of lens fiber)
- MMP3 (matrix metallopeptidase 3)
- MSN (moesin)
- MTM1 (myotubularin 1)
- MYC (MYC proto-oncogene, bHLH transcription factor)
- NFE2L2 (NFE2 like bZIP transcription factor 2)
- NMI (N-myc and STAT interactor)
- NQO1 (NAD(P)H quinone dehydrogenase 1)
- OMD (osteomodulin)
- PCNA (proliferating cell nuclear antigen)
- PERP (p53 apoptosis effector related to PMP22)
- PGAM2 (phosphoglycerate mutase 2)
- PGC (progastricsin)
- PHKA2 (phosphorylase kinase regulatory subunit alpha 2)
- PIP (prolactin induced protein)
- PPARGC1A (PPARG coactivator 1 alpha)
- PRKAA2 (protein kinase AMP-activated catalytic subunit alpha 2)
- PRKAG2 (protein kinase AMP-activated non-catalytic subunit gamma 2)
- PRKAG3 (protein kinase AMP-activated non-catalytic subunit gamma 3)
- PRKCE (protein kinase C epsilon)
- PRKCQ (protein kinase C theta)
- PRMT1 (protein arginine methyltransferase 1)
- PRMT6 (protein arginine methyltransferase 6)
- PYGL (glycogen phosphorylase L)
- PYGM (glycogen phosphorylase, muscle associated)
- RAC1 (Rac family small GTPase 1)
- REN (renin)
- RHO (rhodopsin)
- RPE (ribulose-5-phosphate-3-epimerase)
- RYR1 (ryanodine receptor 1)
- SFN (stratifin)
- SLA (Src like adaptor)
- SLC16A4 (solute carrier family 16 member 4)
- SLC2A1 (solute carrier family 2 member 1)
- SLC2A4 (solute carrier family 2 member 4)
- SLC37A4 (solute carrier family 37 member 4)
- SMPD1 (sphingomyelin phosphodiesterase 1)
- SRI (sorcin)
- STAM (signal transducing adaptor molecule)
- STAT3 (signal transducer and activator of transcription 3)
- TERT (telomerase reverse transcriptase)
- TG (thyroglobulin)
- TNF (tumor necrosis factor)
- TTR (transthyretin)
- TYR (tyrosinase)
- UGT1A1 (UDP glucuronosyltransferase family 1 member A1)
- VIP (vasoactive intestinal peptide)
